# HIST1H2AH

Organism: Homo sapiens
Source: Harmonizome dataset Pathway Commons Protein-Protein Interactions
Set type: interacting protein
Association: protein-protein associations from low-throughput or high-throughput protein-protein interaction data
Measurement: association by data aggregation

histone cluster 1, H2ah. Histones are basic nuclear proteins that are responsible for the nucleosome structure of the chromosomal fiber in eukaryotes. Two molecules of each of the four core histones (H2A, H2B, H3, and H4) form an octamer, around which approximately 146 bp of DNA is wrapped in repeating units, called nucleosomes. The linker histone, H1, interacts with linker DNA between nucleosomes and functions in the compaction of chromatin into higher order structures. This gene is intronless and encodes a member of the histone H2A family. Transcripts from this gene lack polyA tails but instead contain a palindromic termination element. This gene is found in the histone microcluster on chromosome 6p21.33. [provided by RefSeq, Jul 2008] (NCBI Entrez Gene Database, 85235)

Genes (329):
ACACA, ACTA2, ACTB, ACTG2, ACTL6A, ADAR, ALYREF, ANXA1, ARID4A, ARID4B, ATP5F1A, ATXN2L, BAZ1B, BLOC1S1, BORCS5, BORCS7, BRD8, BRMS1, CBX3, CDK2, CHD3, CHD4, CKB, CLTC, COBLL1,
CPSF1, CTSG, CUL3, DDB1, DDX17, DDX19A, DDX19B, DDX21, DDX3X, DDX3Y, DDX6, DEFA1, DEFA3, DEFA4, DHX15, DHX30, DHX9, DMAP1, DMBT1, DYNC2H1, DYNLL1, EDC4, EEF1A1, EEF1A1P5, EEF1A2,
EIF2B4, ELANE, ELAVL1, ELOB, ENO1, ENY2, EP300, EP400, EPC1, ERH, FAU, FBXW11, FUS, GAPDH, GART, GATAD2A, GATAD2B, GPS2, GRPEL1, H1-1, H1-10, H1-6, H2AC13, H2AC14, H2AC19,
H2AC20, H2AC25, H2AC4, H2AC6, H2AC7, H2AJ, H2BC1, H2BC11, H2BC12, H2BC12L, H2BC13, H2BC14, H2BC15, H2BC17, H2BC18, H2BC21, H2BC26, H2BC3, H2BC5, H2BC7, H2BC9, H3-3A, H3-4, H3C15, H3C2,
H4C6, HDAC1, HDAC10, HDAC2, HDAC3, HDAC8, HMG20B, HNF4A, HNRNPA0, HNRNPA1, HNRNPA1L2, HNRNPA2B1, HNRNPA3, HNRNPAB, HNRNPC, HNRNPD, HNRNPDL, HNRNPF, HNRNPH1, HNRNPH2, HNRNPH3, HNRNPK, HNRNPL, HNRNPR, HNRNPU,
HNRNPUL1, HSD17B10, HSP90AB1, HSPA1L, HSPA2, HSPA5, HSPA6, HSPA7, HSPD1, IGF2BP1, IGF2BP2, IGF2BP3, IGHA1, IGHG1, IGHG2, IGKC, IGLC1, IGLC2, IGLC6, ILF2, ILF3, ING3, IRS4, KAT5, KDM1A,
KPNA3, KPNA4, KPNB1, LDHA, LDHB, LGALS3BP, LTF, LYZ, MATR3, MBD3, MCCC1, MCCC2, MEAF6, MIB2, MORF4L1, MORF4L2, MOV10, MPO, MRGBP, MRPL12, MTA1, MTA2, MTA3, MYBBP1A, NAP1L1,
NAP1L4, NCOR1, NCOR2, NEFH, NHS, NISCH, NKRF, NPM1, NUCLEOLIN, PABPC1, PABPC4, PABPN1, PCBP2, PCCA, PCCB, PCID2, PCMT1, PFN1, PHB2, PHF21A, PIK3CA, PIK3CB, PIK3R1, PIK3R2, PIK3R3,
PIP, POTEE, POTEF, PPIA, PRKRA, PRMT1, PRMT6, PRTN3, PTBP1, RALY, RBBP4, RBBP7, RBMX, RCOR1, REST, RILPL1, RPL10A, RPL11, RPL12, RPL13A, RPL13AP3, RPL14, RPL15, RPL17, RPL18,
RPL18A, RPL19, RPL21, RPL22, RPL23, RPL23A, RPL24, RPL26, RPL26L1, RPL27, RPL27A, RPL28, RPL3, RPL30, RPL31, RPL32, RPL34, RPL35, RPL35A, RPL36, RPL36A, RPL36AL, RPL37A, RPL38, RPL4,
RPL5, RPL6, RPL7, RPL7A, RPL8, RPLP0, RPLP1, RPS10, RPS11, RPS12, RPS13, RPS15A, RPS16, RPS18, RPS19, RPS2, RPS20, RPS21, RPS23, RPS24, RPS26, RPS3, RPS3A, RPS4X, RPS5,
RPS6, RPS7, RPS8, RPS9, RPSA, RTRAF, RUVBL1, RUVBL2, SAP18, SAP30, SAP30L, SERBP1, SLC25A31, SLC25A4, SLC25A5, SLC25A6, SNRPD3, SPIRE1, SPTBN1, SPTBN2, SRP9, SRSF4, SRSF5, SRSF6, STAT1,
STAT2, STAU1, SUDS3, SYNCRIP, TBL1X, TBL1XR1, TRRAP, TUBA1A, TUBA1C, TUBB, TUBB4B, UBC, UNG, UPF1, VPS72, WDR6, WNK1, WNK2, WNK3, XRN2, YBX1, YBX3, YEATS4, YWHAB, YWHAE,
YWHAG, YWHAQ, YWHAZ, ZNF346

Link: http://www.ncbi.nlm.nih.gov/gene/85235
